Organism: Homo sapiens
Source: Enrichr library Orphanet Augmented 2021
Set type: genes associated with a disease
Resource: http://www.orphadata.org/

Genes (105):
- ACTN4 (actinin alpha 4)
- AGRN (agrin)
- AKT1 (AKT serine/threonine kinase 1)
- AKT1S1 (AKT1 substrate 1)
- ARFGAP1 (ARF GTPase activating protein 1)
- BAG3 (BAG cochaperone 3)
- BAG6 (BAG cochaperone 6)
- BCL9L (BCL9 like)
- BOK (BCL2 family apoptosis regulator BOK)
- CAPNS1 (calpain small subunit 1)
- CARM1 (coactivator associated arginine methyltransferase 1)
- CD151 (CD151 molecule (Raph blood group))
- CDC34 (cell division cycle 34, ubiquitin conjugating enzyme)
- CDC42EP1 (CDC42 effector protein 1)
- CENPB (centromere protein B)
- CEP170B (centrosomal protein 170B)
- CHMP4B (charged multivesicular body protein 4B)
- CLTB (clathrin light chain B)
- CNOT12 (CCR4-NOT transcription complex subunit 12)
- CPTP (ceramide-1-phosphate transfer protein)
- CRYBB2 (crystallin beta B2)
- CUEDC1 (CUE domain containing 1)
- DAPK3 (death associated protein kinase 3)
- DMPK (DM1 protein kinase)
- DVL1 (dishevelled segment polarity protein 1)
- DVL3 (dishevelled segment polarity protein 3)
- EPHA2 (EPH receptor A2)
- EPN1 (epsin 1)
- ERF (ETS2 repressor factor)
- GFER (growth factor, augmenter of liver regeneration)
- GIPC1 (GIPC PDZ domain containing family member 1)
- GLIS2 (GLIS family zinc finger 2)
- GNA11 (G protein subunit alpha 11)
- GNB2 (G protein subunit beta 2)
- GPC1 (glypican 1)
- HES4 (hes family bHLH transcription factor 4)
- HRAS (HRas proto-oncogene, GTPase)
- HSF1 (heat shock transcription factor 1)
- HYAL2 (hyaluronidase 2)
- INO80E (INO80 complex subunit E)
- INPPL1 (inositol polyphosphate phosphatase like 1)
- ITPKC (inositol-trisphosphate 3-kinase C)
- KIF1C (kinesin family member 1C)
- LAMA5 (laminin subunit alpha 5)
- LAMP1 (lysosome associated membrane protein 1)
- LEMD2 (LEM domain nuclear envelope protein 2)
- LSM14B (LSM family member 14B)
- MAFK (MAF bZIP transcription factor K)
- MAP2K2 (mitogen-activated protein kinase kinase 2)
- MAP3K6 (mitogen-activated protein kinase kinase kinase 6)
- MAP7D1 (MAP7 domain containing 1)
- MAPKAPK2 (MAPK activated protein kinase 2)
- MEX3D (mex-3 RNA binding family member D)
- MGAT4B (alpha-1,3-mannosyl-glycoprotein 4-beta-N-acetylglucosaminyltransferase B)
- MIDN (midnolin)
- MLLT1 (MLLT1 super elongation complex subunit)
- MMP15 (matrix metallopeptidase 15)
- MTA1 (metastasis associated 1)
- NACC1 (nucleus accumbens associated 1)
- NELFB (negative elongation factor complex member B)
- NFE2L1 (NFE2 like bZIP transcription factor 1)
- NIBAN2 (niban apoptosis regulator 2)
- NR2F6 (nuclear receptor subfamily 2 group F member 6)
- PERM1 (PPARGC1 and ESRR induced regulator, muscle 1)
- PLCB3 (phospholipase C beta 3)
- POFUT2 (protein O-fucosyltransferase 2)
- PPP1R37 (protein phosphatase 1 regulatory subunit 37)
- PRKACA (protein kinase cAMP-activated catalytic subunit alpha)
- PXN (paxillin)
- RABL6 (RAB, member RAS oncogene family like 6)
- RFNG (RFNG O-fucosylpeptide 3-beta-N-acetylglucosaminyltransferase)
- RPS6KA4 (ribosomal protein S6 kinase A4)
- SCAF1 (SR-related CTD associated factor 1)
- SCRIB (scribble planar cell polarity protein)
- SDF4 (stromal cell derived factor 4)
- SH3GL1 (SH3 domain containing GRB2 like 1, endophilin A2)
- SIX5 (SIX homeobox 5)
- SLC2A4RG (SLC2A4 regulator)
- SLC39A7 (solute carrier family 39 member 7)
- SLC4A2 (solute carrier family 4 member 2)
- SORBS3 (sorbin and SH3 domain containing 3)
- SRF (serum response factor)
- TMEM184B (transmembrane protein 184B)
- TMEM259 (transmembrane protein 259)
- TNFRSF12A (TNF receptor superfamily member 12A)
- TRAF7 (TNF receptor associated factor 7)
- TRIP10 (thyroid hormone receptor interactor 10)
- U2AF2 (U2 small nuclear RNA auxiliary factor 2)
- UBTD1 (ubiquitin domain containing 1)
- UNC45B (unc-45 myosin chaperone B)
- UPF1 (UPF1 RNA helicase and ATPase)
- WIZ (WIZ zinc finger)
- YKT6 (YKT6 vesicular SNARE protein)
- ZDHHC8 (zDHHC palmitoyltransferase 8)
- ZFAND3 (zinc finger AN1-type containing 3)
- ZNF205 (zinc finger protein 205)
- ZNF219 (zinc finger protein 219)
- ZNF282 (zinc finger protein 282)
- ZNF358 (zinc finger protein 358)
- ZNF579 (zinc finger protein 579)
- ZNF598 (zinc finger protein 598, E3 ubiquitin ligase)
- ZNF768 (zinc finger protein 768)
- ZNF777 (zinc finger protein 777)
- ZNF787 (zinc finger protein 787)
- ZNF865 (zinc finger protein 865)

Gene set: Early-onset posterior subcapsular cataract ORPHA:441447
